Organism: Homo sapiens
Source: Enrichr library DisGeNET
Set type: genes associated with a disease
Resource: https://www.disgenet.org

Genes (14):
- ESR1 (estrogen receptor 1)
- HIF1A (hypoxia inducible factor 1 subunit alpha)
- KIT (KIT proto-oncogene, receptor tyrosine kinase)
- LONP1 (lon peptidase 1, mitochondrial)
- NMB (neuromedin B)
- RET (ret proto-oncogene)
- SARDH (sarcosine dehydrogenase)
- SDHA (succinate dehydrogenase complex flavoprotein subunit A)
- SDHAF2 (succinate dehydrogenase complex assembly factor 2)
- SDHB (succinate dehydrogenase complex iron sulfur subunit B)
- SDHC (succinate dehydrogenase complex subunit C)
- SDHD (succinate dehydrogenase complex subunit D)
- SDS (serine dehydratase)
- VHL (von Hippel-Lindau tumor suppressor)

Set: Hereditary Paraganglioma
